# lumbar dorsal root ganglion BRN3A neuron, peripheral nervous system

Organism: Homo sapiens
Source: Human Reference Atlas ASCT+B tables
Organ: peripheral nervous system
References: Rostock (2018) https://doi.org/10.1016/j.neuroscience.2017.11.047; https://doi.org/10.1016/j.neuroscience.2017.11.047; Schonemann (2012) https://doi.org/10.1210/en.2011-1545; https://doi.org/10.1210/en.2011-1545; Haberberger (2019) https://doi.org/10.3389/fncel.2019.00271

Protein markers (1):
POU4F1

Located in: Lumbar dorsal root ganglion
